single-species surface biofilm formation
Saccharomyces cerevisiae S288C, Gene Ontology annotations

A process in which microorganisms produce an extracellular matrix and form multicellular aggregates at an air-liquid interface.

Identifier: GO:0090606
Parent terms: is a single-species biofilm formation; is a surface biofilm formation
Aspect: biological process
Evidence codes: IMP mutant phenotype

Genes annotated directly (3):
- FLO11 (Flo11p): involved in, IMP PMID:12024013; IMP PMID:19160455
- NRG1 (transcriptional regulator NRG1): involved in, IMP PMID:16556982
- SNF1 (AMP-activated serine/threonine-protein kinase catalytic subunit SNF1): involved in, IMP PMID:12024013
